# bicarbonate transmembrane transporter activity (GO:0015106)

Organism: Homo sapiens
Source: miEAA, GO Annotations indirect mature

microRNAs (168):
hsa-miR-6843-3p, hsa-miR-6869-5p, hsa-miR-130b-5p, hsa-miR-143-5p, hsa-miR-4423-5p, hsa-miR-4723-3p, hsa-miR-4294, hsa-miR-4756-5p, hsa-miR-3198, hsa-miR-5698, hsa-miR-21-5p, hsa-miR-6747-3p, hsa-miR-1289, hsa-miR-132-3p, hsa-miR-3681-3p, hsa-miR-1224-3p, hsa-miR-4755-3p, hsa-miR-7106-5p, hsa-miR-4659a-3p, hsa-miR-3663-5p, hsa-miR-4306, hsa-miR-891a-3p, hsa-miR-1825, hsa-miR-4716-3p, hsa-miR-6879-3p,
hsa-miR-6832-5p, hsa-miR-105-5p, hsa-miR-513a-5p, hsa-miR-7515, hsa-miR-6864-3p, hsa-miR-372-5p, hsa-miR-101-3p, hsa-miR-122-5p, hsa-miR-4784, hsa-miR-371b-5p, hsa-miR-124-3p, hsa-miR-197-3p, hsa-miR-3175, hsa-miR-185-5p, hsa-miR-1244, hsa-miR-5195-3p, hsa-miR-1267, hsa-miR-1-3p, hsa-miR-3672, hsa-miR-6876-5p, hsa-miR-6778-3p, hsa-miR-3916, hsa-miR-4435, hsa-miR-744-3p, hsa-miR-199a-5p,
hsa-miR-3187-3p, hsa-miR-6829-3p, hsa-miR-4309, hsa-miR-26a-5p, hsa-miR-3152-3p, hsa-miR-6791-3p, hsa-miR-494-3p, hsa-miR-26b-5p, hsa-miR-4430, hsa-miR-6499-3p, hsa-miR-4476, hsa-miR-5693, hsa-miR-4753-3p, hsa-miR-433-3p, hsa-miR-6887-3p, hsa-miR-3125, hsa-miR-6875-3p, hsa-miR-4307, hsa-miR-1303, hsa-miR-4667-3p, hsa-miR-411-5p, hsa-miR-1200, hsa-miR-544b, hsa-miR-7853-5p, hsa-miR-324-5p,
hsa-miR-6821-3p, hsa-miR-802, hsa-miR-1182, hsa-miR-6812-3p, hsa-miR-4644, hsa-miR-5193, hsa-miR-335-5p, hsa-miR-193b-5p, hsa-miR-1306-5p, hsa-miR-6731-5p, hsa-miR-6794-5p, hsa-miR-6859-5p, hsa-miR-4640-3p, hsa-miR-3928-3p, hsa-miR-1247-3p, hsa-miR-4722-3p, hsa-miR-5697, hsa-miR-6758-5p, hsa-miR-6870-5p, hsa-miR-302b-5p, hsa-miR-4781-3p, hsa-miR-6856-5p, hsa-miR-7-5p, hsa-miR-3156-5p, hsa-miR-6790-3p,
hsa-miR-27b-3p, hsa-miR-216a-3p, hsa-miR-128-3p, hsa-miR-373-5p, hsa-miR-660-3p, hsa-miR-618, hsa-miR-4712-5p, hsa-miR-4465, hsa-miR-6871-3p, hsa-miR-215-3p, hsa-miR-765, hsa-miR-302d-5p, hsa-miR-27a-3p, hsa-miR-4279, hsa-miR-216b-5p, hsa-miR-3914, hsa-miR-4659b-3p, hsa-miR-483-5p, hsa-miR-8085, hsa-miR-588, hsa-miR-129-5p, hsa-miR-192-5p, hsa-miR-409-3p, hsa-miR-371a-5p, hsa-miR-6727-3p,
hsa-miR-509-3p, hsa-miR-8055, hsa-miR-4524b-3p, hsa-miR-4716-5p, hsa-miR-3065-3p, hsa-miR-378a-5p, hsa-miR-616-5p, hsa-miR-3202, hsa-miR-4454, hsa-miR-500b-3p, hsa-miR-4324, hsa-miR-1297, hsa-miR-7111-5p, hsa-miR-4723-5p, hsa-miR-199b-5p, hsa-miR-215-5p, hsa-miR-144-3p, hsa-miR-4691-3p, hsa-miR-548s, hsa-miR-6501-5p, hsa-miR-6131, hsa-miR-4739, hsa-miR-504-3p, hsa-miR-6848-3p, hsa-miR-3183,
hsa-miR-770-5p, hsa-miR-5571-5p, hsa-miR-4764-3p, hsa-miR-3150b-3p, hsa-miR-145-5p, hsa-miR-4701-5p, hsa-miR-4524a-3p, hsa-miR-367-5p, hsa-miR-3652, hsa-miR-1321, hsa-miR-6773-3p, hsa-miR-7111-3p, hsa-miR-3135b, hsa-miR-6769b-3p, hsa-miR-10a-5p, hsa-miR-33a-3p, hsa-miR-223-3p, hsa-miR-1976
